# bone element

Organism: Danio rerio
Source: Alliance of Genome Resources curated wild-type expression
Aspect: zebrafish anatomy

Skeletal element that is composed of bone tissue.

Genes expressed here (14):
- s100a10a (S100 calcium binding protein A10a): (Adult, RT-PCR) PMID:18275604
- s100b (S100 calcium binding protein, beta (neural)): (Adult, RT-PCR) PMID:18275604
- s100s (S100 calcium binding protein S): (Adult, RT-PCR) PMID:18275604
- s100t (S100 calcium binding protein T): (Adult, RT-PCR) PMID:18275604
- icn2 (ictacalcin 2): (Adult, RT-PCR) PMID:18275604
- gapdhs (glyceraldehyde-3-phosphate dehydrogenase, spermatogenic): (Adult, RT-PCR) PMID:21281742
- slc25a5 (solute carrier family 25 member 5): (Adult, RT-PCR) PMID:21281742
- shox (shox homeobox): (Adult, RT-PCR) PMID:25483930
- eef1a1l1 (eukaryotic translation elongation factor 1 alpha 1, like 1): (Adult, RT-PCR) PMID:21281742
- irs1 (insulin receptor substrate 1): (Adult, RT-PCR) PMID:29390112
- icn (ictacalcin): (Adult, RT-PCR) PMID:18275604
- cyyr1 (cysteine and tyrosine rich 1): (Adult, RT-PCR) PMID:21281742
- casr (calcium sensing receptor): (Adult, RT-PCR) PMID:24381181
- actb2 (actin, beta 2): (Adult, RT-PCR) PMID:21281742

Further genes annotated to more specific terms (225):
abcc6a, abcc6b.1, acana, acp5a, acvr1l, adamts9, alpl, apbb2b, apoeb, arcn1b, arl15b, asb15b, asip1, asph, atoh8, atp2b1a, bambib, bglap, bgna, bgnb, bmp16, bmp2a, bmp2b, bmp3, bmp4,
bmp6, bmper, bnc2, c8a, ca6, cadm1b, cd81b, cdh11, chrd, ckap4, clec3ba, clec3bb, col10a1a, col10a1b, col11a1a, col11a2, col1a1a, col1a2, col22a1, col27a1a, col2a1a, col5a2a, comp, copa, cpe,
ctsk, cyp26b1, dkk1b, dlx1a, dlx2a, dlx2b, dlx3b, dlx4a, dlx4b, dlx5a, dlx6a, dnajb11, dpt, dusp6, edar, enam, enpp1, entpd5a, ercc2, etv4, etv5b, eve1, evx1, fgf10a, fgf20a,
fgf3, fgf4, fgf8a, fgfr3, fgfrl1b, flnba, flot1b, fosb, fosl2, fras1, frzb, gadd45ba, gata3, gcm2, gdf5, gja1b, gli1, gmppab, grem1a, grhprb, gsc, hapln1a, hdlbpa, ihha, ihhb,
ins, insb, itgav, itgb3b, kazald3, kdelr2a, klf2b, krtcap2, ldlrap1a, lhfpl6, lhx6a, lhx8a, lmna, mapk3, matn3a, mecp2, mef2ca, mef2cb, meis1b, mettl14, mgp, mir214a, mir223, mmp9, msmo1,
msx1a, mt2, ncam1a, ndst3, nkx3-2, nog3, notch2, nr2f1a, nr2f1b, nr2f2, nr2f5, nucb2a, omd, osr1, pak1, panx3, papss2b, pax9, pdia5, phospho1, pitx2, plcb2, plod2, plod3, prdm1a,
prrx1a, prss12, ptch1, ptch2, pth1r, pthlha, pthlhb, rchy1, rcn1, rcn3, rspo2, rspo3, runx1, runx2a, runx2b, runx3, scpp1, scpp5, scxa, sdc2, sec13, sec31a, serpinf1, serpinh1b, sgms2a,
sgms2b, shha, smad1, smoc2, sod3b, sost, sox6, sox9a, sp7, sparc, spock3, spp1, ssr1, ssr3, ssuh2rs1, st3gal8, stc2a, surf4l, swap70b, tas1r1, tas1r2.1, tas1r2.2, tas1r3, tas2r200.1, tas2r200.2,
tbx15, tbx22, tcf7, tgfb2, tgfb3, tgfbi, thbs1b, tll1, tmed9, tnmd, trpm5, uap1, uba6, ugt8, vcanb, vdra, vkorc1, vkorc1l1, vps4b, wnt9b, xirp2a, xylt1, zgc:63569, znf687a, znf687b

Identifier: ZFA:0001514
Synonyms: bones
Parent terms: is a skeletal element
Child terms with annotated genes: replacement bone (118); intramembranous bone (153)
